Organism: Homo sapiens
Source: Enrichr library ARCHS4 TFs Coexp
Set type: genes whose expression correlates most with the named gene across public RNA-seq samples
Resource: http://amp.pharm.mssm.edu/archs4

Genes (299):
CCDC30 USP24 LCN15 ZBTB20 HELB GALR1 MARCKS CLN5 RP5-1000K24.2 EFCAB5 TMC3 CNKSR3 CYP46A1 KIAA1328 CCDC122 SPTLC3 FAM228B FSIP2 S100G RP11-133N21.7 CCDC169 KCNJ6 BP-2189O9.2 MYORG AAMDC
CFAP418 LDHAL6CP PCDHA4 MAS1 DRC8 F2RL3 POTEC NCAN TMEM213 TMC2 ENO1P4 N4BP2L2 ZNF670-ZNF695 RPL29P14 RP11-793H13.12 ADAM22 TOR1AIP2 SHISA9 C12orf60 ZNF470 WTIP ZNF571 CFAP92 ZNF621 LGI1
ZNF829 ZNF486 LUZP2 ATRX AC008072.1 SFT2D2 SLC25A45 INTU TCAF2 ANKRD36BP2 EFCAB12 KIR3DX1 TSC22D2 CCNJP2 APPL2 WHAMMP3 ZNF506 RP11-646I6.3 NPAS3 HNRNPA1P54 PIGP ZNF562 RP11-307A17.2 ZNF37BP C2orf92
ZC3H11A SDCCAG8 CCDC144A EFHC1 PIK3C3 ASTN2 GPR155 FGF20 NOPCHAP1 LINC02898 INO80C GYG2P1 INSL6 KCNB1 NUDCD3 KLHL28 CSPG4P12 PCDHGA6 RP11-484L7.2 RPAP2 CYB5R4 ELF2 HTRA4 ZNF264 WDR47
RP11-574M7.1 SULT1B1 NPAP1 ZDHHC15 MTRFR LRRC3B HEATR5A RPS4XP5 MDM4 TEX35 RP11-15G8.1 ARL17A GADL1 OLA1P3 TRMT9B FAM241A ZBTB8B AC005822.1 ZNF286B CAPS2 RGPD5 FRK ZNF320 ZNF891 SHC4
BAZ2B MYLK3 WDR5B VPS26AP1 RP11-455G16.1 ZNF814 ARHGAP28 ADGRB3 APOL4 HTN1 AC005077.8 RP11-521C10.1 ZNF667 DYNAP KLF8 HP1BP3 PRDM7 C4orf36 GSTO2 MCF2L2 HLA-L KYNU GPR137C TEX9 WDPCP
RP11-536C10.3 ABCC9 ZNF471 SAMD8 GVQW1 JAM2 KCNV1 GPR4 PKD1L2 C2orf81 GRM3 FBXO15 PRDM5 SULT1C5P HCAR1 JAKMIP2 B4GALNT2 ZNF280D ANKRD20A3P ACOT11 RP4-713B5.2 ZNF793 SLITRK2 RRN3P1 FTO
RDH11 ANKRD20A17P PUS7L CA5B ZNF8 IGFL4 CDKL5 SIGLEC8 SRD5A1 PATE4 TMEM132B SUGT1P2 CMSS1 RP1-76C18.1 IQCF3 EFCAB3 SEZ6L ADAMTSL3 RP11-453N18.1 ASB3 TTC7B ZNF519 AKR1B15 SMAD9 PARP15
AC024560.3 TIGD1 ORC4 C12orf76 TOGARAM2 NXNL2 LHFPL5 EFCAB6 SPATA6L ABCA9 ODF2L SLC1A2 CTD-2554C21.2 MATN1 TMEM182 AL023806.1 KLHL10 RP11-466F5.3 KIAA0586 DOK5 TVP23A SZT2 RP5-1063M23.3 KIF6 TRAPPC3L
ERVW-1 MORC4 CA5A GLIPR1L2 PTPRZ1 OPA3 RP11-153M7.3 ZNF639 ASB4 SLFN12L OR11A1 FAM221A RAD51D TPH2 MBD5 DDHD1 POU5F2 KIAA2012 RP11-749H20.3 PON2 CECR7 ALG11 ZNF780A AP4S1 ZC3H11D
ATP9B HLA-DQA1 CYP4F8 SLC35E3 NPFFR1 ZSCAN30 MIPOL1 ZNF37A ADGRD2 SLC71A3P RP11-124L9.2 UNC80 CEP164P1 ANKRD20A19P CFAP69 ZNF445 FAM47E RP11-616K22.1 RNFT2 ASPA RP11-792A8.1 FOXL2NB SLC25A16 ADAM32 CYB5R5
RP11-74M13.4 RPL29P2 DELEC1 CYSLTR1 ZNF347 KLRD1 ZNF674 AP002962.1 TCF4 RP11-169L17.3 SLC14A2 BLOC1S6 HYKK KCNE4 DNM1P51 CCDC125 SRGAP3 EEPD1 HYLS1 TMEM212 STK33 C3orf70 ZNF333 EPPIN

Gene list: ZNF528 human tf ARCHS4 coexpression
